MEA1 (Homo sapiens): relations recorded in curated interaction databases

MEA1 interacts with ALDH16A1 (BioGRID) [PMID 22863883]; AP1B1 (BioGRID) [PMID 33961781]; AP1M1 (IntAct/BioGRID) [PMID 32296183, 33961781]; AP1M2 (BioGRID) [PMID 33961781]; AP2A1 (BioGRID) [PMID 33961781]; AP2B1 (IntAct/BioGRID/HPRD) [PMID 16189514, 33961781]; AP2M1 (IntAct/BioGRID) [PMID 19380743, 24189400, 26186194, 28514442, 33961781]; ARHGAP18 (BioGRID) [PMID 35271311]; ARMCX3 (BioGRID) [PMID 33961781]; BCAR1 (BioGRID) [PMID 33001583]; DPY30 (BioGRID) [PMID 22939629]; ECH1 (IntAct) [PMID 29426014]; ECI2 (IntAct) [PMID 29426014]; HNF4A (BIND) [PMID 14988562]; IFT25 (BioGRID) [PMID 35271311]; IGBP1 (BioGRID) [PMID 22939629]; MARCHF5 (BioGRID) [PMID 34964862]; MDM2 (IntAct) [PMID 20195357]; NCAPD2 (BioGRID) [PMID 22939629]; NUP153 (BioGRID) [PMID 22939629]; PPAT (BioGRID) [PMID 22863883]; RAD21 (BioGRID) [PMID 22939629]; RAD23A (BioGRID) [PMID 33961781]; RAD23B (BioGRID) [PMID 33961781]; RALGAPA1 (BioGRID) [PMID 33961781].
MEA1 interacts with RALGAPB (BioGRID) [PMID 33961781]; VKORC1L1 (BioGRID) [PMID 33961781]; ZER1 (BioGRID) [PMID 33961781].